abnormality of the testis
Homo sapiens, Harmonizome dataset HPO Gene-Disease Associations

An anomaly of the testicle (the male gonad). (Human Phenotype Ontology, HP_0000035)

Link: http://compbio.charite.de/hpoweb/showterm?id=HP:0000035
Set type: phenotype
Association: gene-phenotype associations by mapping disease genes to disease phenotypes
Measurement: association by data aggregation

Genes (500):
SNRPN, RPGRIP1L, RAF1, SKI, PRPF3, AGA, GTF2IRD1, WRAP53, IL17RD, TINF2, RIPK4, MKKS, B3GALNT2, BEST1, UBA1, HCCS, PEX11B, RARB, PRPH2, PDE6A, HS6ST1, WNT7A, NOTCH2, CHRNG, NOP10,
ATR, EWSR1, NDP, FANCF, ABCA4, BCOR, OCRL, KCNQ1OT1, BBS7, GNAS, DKC1, RP1, RLBP1, TERT, ARL2BP, COL3A1, DCAF17, GLI3, RAB18, PEX1, LIG4, EPHX1, RTEL1, INSR, KISS1R,
ABCD3, DMPK, IL10, PDE4D, FANCE, GDF6, LHCGR, EMG1, ANKRD11, SMARCE1, MERTK, CRBN, B3GALT6, NSD2, FAT4, CLIC2, RNU4ATAC, BDNF, LARGE1, PORCN, GJB4, TACR3, PRPF6, FSCN2, CHST14,
PEX26, SOX2, SMARCA2, ARL6, SPATA7, NSUN2, COL4A1, ZNF513, SRD5A2, GTF2I, CCBE1, CTC1, CHRNA1, TMEM231, IGF2, MESP2, SPRY4, BBS5, OPHN1, B4GALT7, BRWD3, AKR1C2, HDAC8, FGFR2, VANGL1,
FGFR3, FGFR1, ORC6, KMT2D, PHF8, IL12RB2, PQBP1, STAC3, SMARCA4, NSD1, SHOC2, PDE6B, KIF7, CEP290, CRX, RIT1, SALL1, CTDP1, SRY, HSPG2, ARNT2, CFAP418, MAP3K1, SLC19A2, ARVCF,
CPLANE1, CILK1, NF1, SEMA3E, PEX12, BBS12, GJA5, POLR1C, B3GNT1, KANSL1, LHX4, GPC3, FANCD2, CLIP2, HNF1B, TMEM67, ZEB2, B3GLCT, FANCC, BUB1B, TBX1, CLP1, ERCC6, UFD1, NR0B1,
FGD1, SLC26A2, ERCC4, GRIP1, TFAP2A, CBX2, SMAD4, BBS9, FANCM, MIPOL1, UPF3B, ORC4, SOX3, FUZ, ANOS1, SOX11, HUWE1, SEMA3A, ANK1, ELN, KAT6B, PROK2, EVC2, RAB40AL, MEGF8,
NDN, POMGNT2, NFIX, PTCH1, POLG, PRPF4, IRF6, AP1S2, SNRNP200, TTC8, CERKL, IMPDH1, TBX22, MAK, CA4, PALB2, BBS4, CYP11B1, TULP1, WDPCP, WWOX, A2ML1, SMARCB1, BAZ1B, CRB1,
TBL2, DPAGT1, KDM6A, RAD21, SDCCAG8, CTCF, SMC1A, PEX13, HFE, WRN, RP9, PDE6D, NR5A1, GATA4, STK11, ATPAF2, MTM1, USB1, H19, GATA6, SLX4, MAP2K1, SMC3, NIPBL, FKRP,
ACTG2, RIN2, PROM1, BBIP1, CHRND, PEX19, FLNA, PDE6G, TCOF1, ACTB, NOD2, RXFP2, SRCAP, RAD51C, ZFPM2, KDM5C, UQCC2, COX7B, TOPORS, ROR2, PHGDH, PROKR2, PTEN, ALX4, GATA5,
PRDM16, ALMS1, DLL3, COMT, C4A, DHCR7, PHF6, TCTN3, ESCO2, FKTN, SOX10, LZTFL1, POMGNT1, DOK7, PRPF31, NR2E3, SEC23A, AR, TMEM70, TERC, ZBTB16, POMT1, RFC2, PTDSS1, EFNB1,
RHO, HPSE2, CNTN4, DHH, NPHP1, DIS3L2, RECQL4, NELFA, RAB3GAP1, MYH3, RDH12, G6PC3, FIG4, ATRX, HESX1, BBS1, MBTPS2, CC2D2A, GP1BB, GK, CNGB1, HSD17B3, FAM161A, PYCR1, TUB,
BBS2, GJB3, TBX3, TMEM216, HRAS, FRAS1, NAA10, ABCD4, ORC1, PEX14, PEX2, FANCB, NRL, ZSWIM6, RXYLT1, OTX2, NEK2, WFS1, SATB2, TCTN2, GNRHR, HIRA, CITED2, FMR1, POLA1,
IL23R, ZDHHC9, HOXD13, DMRT2, TLR4, BBS10, NHP2, GJB6, AKT1, FTO, IFT27, POLD1, FEZF1, POLR1D, POMT2, PRCD, PRKAR1A, SLC34A2, MED12, BRCA2, SMS, STAT4, WT1, LRAT, KIZ,
FLNB, LHX1, SIX6, FGF8, FAM111A, CDKN1C, TSPYL1, DYNC2I2, HLA-B, ATM, NKX2-5, ARX, ARID1B, MECP2, DMRT1, PEX10, LFNG, FLRT3, OFD1, GJB2, RAB23, FANCL, HES7, EVC, JAG1,
CHD7, CLRN1, ERCC8, KIT, FNBP4, GSC, UBR1, MKS1, RPGR, COLEC11, SLC39A4, IDH3B, PEX3, WDR11, TRIM32, BLM, SLC7A14, FANCG, PCARE, DUSP6, STT3B, BRIP1, STRA6, CHRM3, KRAS,
PIEZO2, WNT3, HPRT1, SETD5, NALCN, CDHR1, POR, FANCA, DNAJC19, CRPPA, TBCE, CD96, ARID1A, SOX18, NRAS, GABRD, IMPG2, TBC1D20, CHL1, HBA2, VPS13B, RBP3, STS, PRPF8, JAM3,
RGR, IRX5, SNX3, RAPSN, AMH, NSMF, HBA1, SLC35D1, ROM1, FANCI, MAP2K2, KLHL7, LETM1, VAMP7, MEFV, SOX9, EYS, USH2A, MID1, SMOC1, RPGRIP1, RAB3GAP2, RBM10, TWIST1, GLI2,
ACTA2, FLT4, MBD5, B9D1, TNFRSF1A, LRIG2, CNGA1, DHODH, B9D2, KCNAB2, BRAF, AMHR2, GPC4, INSL3, POMK, RPE65, TCF4, GUCA1B, FBN1, PEX5, TP63, LIMK1, CUL7, PTPN11, CYP19A1,
GDF1, WNT5A, CUL4B, ZBTB20, EHMT1, TPM2, RP2, GPC6, BMP4, CDC6, FGF17, CDT1, SEMA4A, CREBBP, SETBP1, SOS1, SAG, MAGEL2, PEX16, FREM2, PEX6, HYLS1, EZH2, DHDDS, PAX6
